Organism: Homo sapiens
Source: MSigDB 2026.2.Hs, GO biological process

Members (13):
- CLEC7A (C-type lectin domain containing 7A)
- LGALS9 (galectin 9)
- HMGB1 (high mobility group box 1)
- ADIPOQ (adiponectin, C1Q and collagen domain containing)
- CAMP (cathelicidin antimicrobial peptide)
- OAS1 (2'-5'-oligoadenylate synthetase 1)
- MIR92A1 (microRNA 92a-1)
- SYK (spleen associated tyrosine kinase)
- TWIST1 (twist family bHLH transcription factor 1)
- TRPV4 (transient receptor potential cation channel subfamily V member 4)
- OAS3 (2'-5'-oligoadenylate synthetase 3)
- IL1B (interleukin 1 beta)
- SELENOK (selenoprotein K)

Gene list: GOBP_POSITIVE_REGULATION_OF_MONOCYTE_CHEMOTACTIC_PROTEIN_1_PRODUCTION
positive regulation of monocyte chemotactic protein-1 production
Exact source: GO:0071639
